Organism: Schizosaccharomyces pombe
Source: Gene Ontology annotations
Aspect: molecular function
Evidence codes: IBA biological aspect of ancestor

Genes annotated directly (1):
- pgi1 (glucose-6-phosphate isomerase): enables, IBA

Further genes annotated to more specific terms (7):
- emp46 (lectin family glycoprotein receptor)
- gbs1 (glucosidase II beta subunit Gbs1)
- gpt1 (UDP-glucose--glycoprotein glucosyltransferase Gpt1)
- hxk1 (hexokinase 1)
- hxk2 (hexokinase 2)
- ofd1 (2-oxoglutarate and Fe(2+) dioxygenase domain-containing protein 1)
- SPOM_SPCC126.08C (lectin family glycoprotein receptor)

GO term: monosaccharide binding
Binding to a monosaccharide. Monosaccharides are the simplest carbohydrates; they are polyhydroxy aldehydes H[CH(OH)]nC(=O)H or polyhydroxy ketones H[CHOH]nC(=O)[CHOH]mH with three or more carbon atoms. They form the constitutional repeating units of oligo- and polysaccharides.
Identifier: GO:0048029
Parent terms: is a carbohydrate binding; is a small molecule binding
Child terms with annotated genes: D-glucose binding (2); D-mannose binding (4); L-ascorbic acid binding (1)
